Organism: Mus musculus (genes given as human orthologs)
Source: Harmonizome dataset MPO Gene-Phenotype Associations
Set type: phenotype
Association: gene-phenotype associations from phenotyping studies of knockout mice
Measurement: association by various assays depending on phenotype

Genes (90):
ABL1 ACVRL1 ADAM17 ANKRD17 ATE1 ATP2A2 BMP10 CALR CSNK2A1 DES DLL4 EGLN1 EP300 ERBB2 ERBB4 FADD FBLN1 FENDRR FGF16 FGFR2 FKBP1A FLRT2 FOXH1 FOXM1 FOXP1
GATA4 GJA1 GJC1 GRK2 GYS1 HAND2 HAS2 HTR2B ITGAV JARID2 JUP KLF3 LATS2 MAP3K3 MAPK11 MAPK7 MECOM MED1 MED24 MEF2C MEGF8 MEN1 MOSPD3 MYBPC3 MYCN
MYL7 NCOA6 NIPBL NKX2-5 NODAL NOTCH1 NPRL3 NR2F2 NRG1 OPA3 PDLIM3 PIKFYVE PKP2 POR PPARG RB1CC1 RBP4 RBPJ RXRA SCN5A SHC1 SLC8A1 SMAD7 SMYD1 TEAD1
TEK TGFB2 TGFBR3 TMEM100 TTN TXNRD2 UBP1 VEGFA WASF2 WNK1 XBP1 XIRP2 YWHAE ZFP36L1 ZFPM2

Gene set: abnormal ventricle myocardium morphology
any structural anomaly of the ventricular part of middle layer of the heart, comprised of involuntary muscle (Mammalian Phenotype Ontology, MP_0010499)
Link: http://www.informatics.jax.org/searches/Phat.cgi?id=MP:0010499
